Organism: Aspergillus nidulans FGSC A4
Source: Gene Ontology annotations
Aspect: molecular function
Evidence codes: IBA biological aspect of ancestor

Genes annotated directly (2):
- ANIA_03890 (putative DNA repair protein Rad4): enables, IBA
- ANIA_06186 (Rad4 family protein): enables, IBA

Further genes annotated to more specific terms (12):
- ANIA_01237 (recombinase RAD51)
- ANIA_06316 (ATP-binding mismatch repair protein PMS1)
- ANIA_10621 (mismatch repair ATPase MSH2)
- ANIA_00126 (mismatch repair ATPase MLH1)
- ANIA_01564 (putative DNA mismatch repair protein)
- ANIA_01479 (mismatch repair ATPase MSH1)
- ANIA_09092 (uncharacterized protein)
- msh3 (mismatch repair protein MSH3)
- ANIA_01708 (mismatch repair ATPase MSH6)
- ANIA_04365 (putative DNA mismatch repair protein (Mlh3))
- ANIA_06728 (uncharacterized protein)
- ANIA_10145 (putative DNA repair protein (Rad57))

GO term: DNA damage sensor activity
A molecule that recognises toxic DNA structures, for example, double-strand breaks or collapsed replication forks, and initiates a signaling response.
Identifier: GO:0140612
Synonyms: DNA damage sensing activity
Parent terms: is a molecular sensor activity
Child terms with annotated genes: ATP-dependent DNA damage sensor activity (12)
